Organism: Saccharomyces cerevisiae S288C
Source: Alliance of Genome Resources disease annotations
Evidence codes: IEA electronic annotation

Associated genes (1):
- CCH1 (calcium channel protein CCH1): marker via orthology, IEA based on SCN5A (Hsa)

Further genes annotated to more specific terms (2):
RPS0A RPS0B

Disease: arrhythmogenic right ventricular cardiomyopathy
An intrinsic cardiomyopathy that is characterized by hypokinetic areas involving the free wall of the right ventricle, with fibrofatty replacement of the right ventricular myocardium, with associated arrhythmias originating in the right ventricle and limited or no involvement of the left ventricle.
Identifier: DOID:0050431
Synonyms: Arrhythmogenic Right Ventricular Cardiomyopathy Dysplasia; Arrhythmogenic Right Ventricular Dysplasia; ARVC; ARVD; ARVD-C; CARDIOMYOPATHY, ARVC
Parent terms: is a intrinsic cardiomyopathy; is a congenital heart disease
Child terms with annotated genes: arrhythmogenic right ventricular dysplasia 5 (2)
